Sulfurimonas denitrificans DSM 1251: curated Gene Ontology annotations
Source: UniProt-GOA
Evidence codes: IDA direct assay; ISS sequence or structural similarity

cytoplasm (cellular component, GO:0005737)
- tpiA (Triosephosphate isomerase): located in, ISS

magnesium ion binding (molecular function, GO:0000287)
- Suden_1785 (L-amino acid-D/L-Glu epimerase): enables, IDA PMID:22392983

racemase and epimerase activity (molecular function, GO:0016854)
- Suden_1785: enables, IDA PMID:22392983

triose-phosphate isomerase activity (molecular function, GO:0004807)
- tpiA: enables, ISS

peptide metabolic process (biological process, GO:0006518)
- Suden_1785: involved in, IDA PMID:22392983
